Craniofacial dystonia
Homo sapiens, Enrichr library Rare Diseases AutoRIF ARCHS4 Predictions

Set type: genes associated with a disease
Resource: https://amp.pharm.mssm.edu/geneshot/

Genes (200):
CHRM1, CLSTN3, PRKCZ, PPFIA4, GNAO1, TPPP, APBB1, PTPN5, MAPRE3, LGI3, NAPB, IDS, SYT1, PHYHIP, SV2A, CEND1, CPLX1, GNB1, CAMK2A, ATP6V0A1, CNTNAP1, STX1B, NDRG2, VAMP2, PDZD4,
PACSIN1, NDRG4, B3GAT1, PRRC2A, KCNJ4, GRIN1, HECTD4, SCN2A, AK5, PKD1, DIRAS1, HPCAL4, LYNX1, KCNC3, PCDHGC5, DYNC1H1, ATP2B3, LMTK3, SYNJ1, RASGRF1, SLC1A2, PI4KA, EPB41L1, KCNA2, PPP2R2C,
SLC6A17, RAB6B, SYN2, BRSK1, GDI1, ATN1, FAM131B, KCNC1, PRKAR1B, APLP1, ABR, MAP3K10, RUNDC3A, PHF24, PPP2R5B, GAS7, YWHAH, SYP, WNK1, PNMA8B, BSN, KIF5A, LONRF2, KLC2, TOM1L2,
DLGAP1, SYNGR1, SPTBN4, RAP1GAP, PRKCE, ATP2B2, PPFIA3, ADAM22, FAM168B, KIF3C, SCN2B, KLC1, DGKZ, MADD, ASPNAT, PREPL, CADM3, CALM3, HCN2, NPTX1, MAP4, TMEM59L, SBF1, THRA, ARHGEF25,
UNC13A, SLC8A2, NGEF, SEPTIN5, SLC6A1, KCNS1, SV2B, FAM163B, JPH3, DIRAS2, SYN1, FBXO41, TMOD2, PRKACA, ATP6V0E2, OLFM1, CHN1, GABRA1, DCTN1, CABP1, GABRD, DOCK3, RP5-1187M17.10, CPLX2, CAMKK1,
PRRC2B, VSNL1, KIF1A, ATP1A3, RUSC2, SNPH, AGAP2, KCNQ2, MAP1A, MCF2L, ABCA2, CAMKK2, ATP2A2, SLC12A5, NCS1, TUBB4A, SCAMP5, DYNLL2, SREBF2, KIAA0513, TMEM130, TSPAN7, CLCN4, PPP3R1, ADGRB2,
CAMTA2, NPTXR, FBXL16, MAPK8IP2, YWHAG, PRPF8, ENO2, UNC5A, SNAP91, RIMS3, RAB3A, SULT4A1, CDK5R2, IQSEC3, CIT, KCNT1, NCDN, SNCB, MTCL2, MTURN, GABBR1, SLC22A17, DNM1, FAIM2, RPH3A,
SLC6A7, SPTBN2, IQSEC1, KCNA1, TEF, SLC17A7, ACO2, SLC25A23, PSD, GALNT17, CBLN3, DLG4, DDN, TMEM151B, ADAM11, FAM168A, NRXN2, MFN2, KCNJ9, SCN1B, CAMK2B, EEF1A2, CLIP3, RTN3, DNAJC6
